# BCL6 (BCL6 transcription repressor)

Organism: Homo sapiens
Source: RegNetwork

Targets (38):
BCL2L1, BCL6, BCL6B, BCOR, CCND2, CD80, CDKN1A, CDKN2B, CHEK1, EP300, FCER2, HDAC4, HDAC5, HDAC7, HDAC9, IRF4, JUN, JUNB, JUND, LITAF, MAPK1, MYC, NCOR1, NCOR2, NFKB1,
PDCD2, PPARD, PRDM1, PRKD3, RUNX1T1, SIN3A, SP1, STAT3, SUMO1, WNK4, XBP1, ZBTB16, ZBTB7A
